mitochondrial translational initiation
Homo sapiens, Gene Ontology annotations

The process preceding formation of the peptide bond between the first two amino acids of a protein in a mitochondrion. This includes the formation of a complex of the ribosome, mRNA, and an initiation complex that contains the first aminoacyl-tRNA.

Identifier: GO:0070124
Synonyms: mitochondrial translation initiation
Parent terms: is a translational initiation; part of mitochondrial translation
Aspect: biological process
Evidence codes: IBA biological aspect of ancestor; ISS sequence or structural similarity; TAS traceable author statement

Genes annotated directly (2):
- MTIF2 (mitochondrial translational initiation factor 2): involved in, TAS PMID:7829522; ISS; IBA
- MTIF3 (mitochondrial translational initiation factor 3): involved in, IBA
